lateral sprouting from an epithelium (GO:0060601)
Mus musculus, miEAA, GO Annotations indirect mature

microRNAs (3):
- mmu-miR-494-3p
- mmu-miR-338-3p
- mmu-miR-758-3p
